carnitine O-palmitoyltransferase activity (GO:0004095)
Rattus norvegicus, miEAA, GO Annotations indirect mature

microRNAs (1):
- rno-miR-107-3p
